Set: ARHGEF6
Species: Homo sapiens
Database: Harmonizome dataset NURSA Protein-Protein Interactions
Description: Rac/Cdc42 guanine nucleotide exchange factor (GEF) 6. Rho GTPases play a fundamental role in numerous cellular processes that are initiated by extracellular stimuli that work through G protein coupled receptors. The encoded protein belongs to a family of cytoplasmic proteins that activate the Ras-like family of Rho proteins by exchanging bound GDP for GTP. It may form a complex with G proteins and stimulate Rho-dependent signals. This protein is activated by PI3-kinase. Mutations in this gene can cause X-chromosomal non-specific mental retardation. [provided by RefSeq, Jul 2008] (NCBI Entrez Gene Database, 9459)
Link: http://www.ncbi.nlm.nih.gov/gene/9459
Set type: interacting protein
Association: protein-protein associations by co-occurrence of proteins in complexes recovered using IP-MS
Measurement: protein complex by immuno-precipitation followed by mass spectrometry

Genes (5):
ARHGEF7 GIT1 GIT2 PAK1 PAK2
